Set: MP_ABNORMAL_INTERLEUKIN_9_SECRETION
Species: Mus musculus
Database: MSigDB 2026.2.Mm, Mammalian Phenotype Ontology
Description: anomaly in the production or release of a multifunctional cytokine secreted by primarily by activated TH2 cells that may play a role as a regulator of allergic inflammation, and has been shown to enhance the growth and differentiation of mast cells, and can act on a variety of other immune cells
Exact source: MP:0008710

Members (11):
Il13, Il17ra, Il1rl2, Nfil3, Fbn1, Mefv, Il23r, Il17rb, Il25, Cish, Il36g
